# larval antennal lobe glomerulus 42b

Organism: Drosophila melanogaster
Source: Alliance of Genome Resources curated wild-type expression

Glomerulus 42b is located in the larval antennal lobe (LAL), ventromedially to glomerulus 24a, medial to glomerulus 22c, and ventrolateral to glomerulus 42a. It is innervated by an axon from the larval olfactory receptor neuron Or42b (Masuda-Nakagawa et al., 2009).

Genes expressed here (1):
- Or42b (Odorant receptor 42b): (larval stage, in situ reporter) PMID:19502424

Identifier: FBbt:00100401
Parent terms: is a embryonic/larval antennal lobe glomerulus
